Organism: Homo sapiens
Source: ChEA3 tissue library, osteoblast
Content: genes co-expressed with the factor in samples of this tissue

Co-expressed genes (300):
IGKV2-29, RPIAP1, IL22RA2, RP11-478C6.4, AC013439.4, OTOL1, OTOS, GS1-21A4.2, RP11-38O14.5, IGKV1D-17, SSX2, AC006335.11, LGALS7, HBA1, PRAP1, SIGLEC22P, MYT1, UGT2B27P, OR1E3, RP11-693I21.1, RPL19P18, OR1D3P, PKP4P1, INSM2, TUBB8P4,
TEX47, RP11-98P2.1, RP11-583F24.3, RP11-759A9.2, OR5M13P, GSG1L2, PRSS29P, OR2T35, MTCYBP29, CTD-2396E7.7, LL22NC03-88E1.17, GUCA2B, HMX2, OR7A15P, RAB28P1, RP11-690D19.1, OR7E145P, ADAM2, IGLV6-57, UBE2WP1, IGLV2-23, TCERG1L, TMPRSS11E, CETN1, FRG2IP,
OR4C7P, RP11-3K16.1, RP11-639F1.2, MARK2P5, MTCO2P31, CYP4F44P, RP11-158I3.1, RP11-515C16.1, UGT2B28, GOLGA5P1, RP11-630H24.3, FAM30B, MTCO3P20, SOX14, AC138623.1, BCRP6, DUXAP3, RP11-104D21.2, RP11-191L9.5, RP11-488I4.2, RP11-507F16.1, TRAPPC2P7, TRBV7-7, KRT18P43, AC009892.2,
AC079907.1, AF228730.5, CTB-49A3.1, DHFRP2, FLT1P1, MED13P1, MTND1P17, OR4A21P, RBMY1F, RHAG, RP11-10F11.3, RP11-12N13.2, RP11-368M16.8, RP11-393B14.2, RP11-399L7.3, RP11-424I3.1, RP11-463J7.3, RP11-812E19.13, RPL12P5, RPSAP65, ELOCP12, ELOCP6, VN1R65P, HMGN2P22, LOC401913,
BCL9P1, RP11-496B10.1, OSBPL9P4, TRAJ42, AC009541.1, OR51A8P, ZNF965P, TRAJ16, IGHV1-3, GU182352.1, OR4A5, RBMY1J, RP11-427E4.1, TARM1, AC131097.4, RP11-107P7.6, RP11-603J24.7, RP11-321E2.8, RP11-321E2.9, PRR23C, RNF19BPY, OR6C64P, RP1-101K10.4, RP11-134L4.2, OR4C48P,
DEFB105A, RPS23P6, RP11-358D17.1, RP11-169D4.3, RP11-404F10.5, CTB-25J19.1, AC006326.3, AMMECR1LP1, C2orf78, AC073476.1, RP5-1128N12.2, KRT126P, RP11-247I13.6, AC004022.8, TAAR4P, RP11-229C3.4, RP11-263C16.2, ZNF648, RP11-580P21.1, RP11-521C20.1, SNX18P23, CTD-2037K23.1, KRTAP10-2, AC055733.1, OR2W5,
GSTA9P, OR4F15, CKS1BP7, OR7E156P, OTOP2, RP11-432M8.9, CLEC2A, TCEAL5, HNRNPA1P3, CICP11, TRIM43B, DEFB118, TEX13D, KCNJ16, OR2AK2, POTEM, RPA2P2, RP1-249H1.3, LCE1E, CTD-2014B16.1, IL23R, KRTAP10-12, LRRC26, SERPINA2, RP3-344J20.3,
CFAP141, RP11-218F4.2, RPL7P61, KRTAP4-4, RPL23AP36, POU2F3, PNLIPRP2, MTATP6P9, RP11-716D19.1, GCNT1P5, CTB-70D19.1, CRYBA1, RP11-508N22.6, FEM1AP3, FOXO1B, LHX3, DEFB4B, RP11-662I13.1, AC010412.1, AC022405.1, CH17-124M20.1, C19orf81, LYZL2, AC007969.5, BORCS7-ASMT,
HNRNPH1P2, SLC22A10, SATL1, SEMG2, OLFM3, MLIP, GZMA, GAPDHP51, LUZP6, ACTR3BP2, RP11-345F18.1, RLN2, ATP5MC1P4, LGALS4, RP11-398J16.1, OR4F17, C7orf33, OR1I1, PRAMEF33, REM2, RP11-476I15.6, CTD-2651C21.3, RP11-633G11.1, RP11-641C17.4, RPL31P49,
APOC3, GPR149, UGT1A10, RP11-549A6.1, GNGT2, SYCE1L, RP11-270C12.3, RP11-10G12.1, WNT10A, TEX101, U82671.8, GKAP1, OR7C2, CLK3P2, RPL7P1, RP5-1055C14.6, NPM1P30, FAM24A, HMGN2P31, RP11-613M5.2, LMX1A, AC138517.5, RP11-3L10.3, RP11-210H10__A.1, SNX18P14,
ZNF101P1, CEACAMP9, TRIM60, BAAT, HHATL, IGLVIV-66-1, PDE6C, NPM1P38, RP11-134E15.2, IGHD, MEIG1, COA6, RP4-539M6.18, B3GALT1, RPS3AP47, RP11-33I11.3, ACYP1, ETF1P3, RP11-123C21.1, RP11-38C17.1, PRYP3, RPSAP14, LRAT, SMARCE1P3, RPS24P8,
RPS23P1, AF013593.1, AC090498.1, RP13-726E6.2, RAB44, LCE1C, RPS27P15, MRPL15P1, CHCHD4P4, TRPM6, ARMCX7P, DNAJC19, RP11-380D15.2, RBAK-RBAKDN, DNAJB5P1, NCR1, RIDA, KRT18P50, PIGFP2, TOPAZ1, MTND2P8, MED30, MSMB, DOCK8-AS1, RP11-83J16.1

Transcription factor: ATOH1 (atonal bHLH transcription factor 1)
